GO term: regulation of multicellular organismal process
Species: Mus musculus
Database: Gene Ontology annotations
Description: Any process that modulates the frequency, rate or extent of a multicellular organismal process, the processes pertinent to the function of a multicellular organism above the cellular level; includes the integrated processes of tissues and organs.
Identifier: GO:0051239
Parent terms: is a regulation of biological process
Regulates: regulates multicellular organismal process
Child terms with annotated genes: regulation of cytokine production (906); regulation of epithelial cell migration (74); regulation of very-low-density lipoprotein particle remodeling (9); regulation of lipoprotein particle clearance (24); regulation of somitogenesis (7); regulation of ossification (149); regulation of heat generation (17); regulation of neurotrophin production (4); regulation of tissue remodeling (91); regulation of plasma lipoprotein oxidation (2); regulation of leukotriene production involved in inflammatory response (1); regulation of multicellular organism growth (87); regulation of hair cycle (32); regulation of respiratory gaseous exchange (27); regulation of system process (689); regulation of organ growth (129); regulation of hair follicle maturation (9); regulation of behavior (130); regulation of coagulation (74); regulation of cell activation (672); positive regulation of multicellular organismal process (1967); negative regulation of multicellular organismal process (1312); regulation of respiratory burst involved in inflammatory response (9); regulation of ovulation (3); regulation of penile erection (11); regulation of morphogenesis of a branching structure (66); regulation of mucus secretion (17); regulation of high-density lipoprotein particle assembly (3); regulation of chylomicron remodeling (3); regulation of cold-induced thermogenesis (152); regulation of amyloid-beta clearance (19); regulation of sperm capacitation (5); regulation of fear response (19); regulation of histamine secretion by mast cell (4); regulation of transcytosis (3); regulation of oogenesis (4); regulation of germ cell proliferation (8); regulation of adaxial/abaxial pattern formation (2); regulation of determination of dorsal identity (6); regulation of multicellular organismal development (1628); regulation of stem cell population maintenance (76)
Aspect: biological process
Further genes annotated only to more specific terms: 3339
Evidence codes: IEA electronic annotation

Genes annotated directly: involved in, IEA (36):
- Ahr (aryl-hydrocarbon receptor)
- Ccn2 (cellular communication network factor 2)
- Ccn3 (cellular communication network factor 3)
- Ccn4 (cellular communication network factor 4)
- Csk (c-src tyrosine kinase)
- Dicer1 (dicer 1, ribonuclease type III)
- Dlg5 (discs large MAGUK scaffold protein 5)
- Drd3 (dopamine receptor D3)
- Dusp10 (dual specificity phosphatase 10)
- Erbin (Erbb2 interacting protein)
- Fat4 (FAT atypical cadherin 4)
- Fgf3 (fibroblast growth factor 3)
- Gata1 (GATA binding protein 1)
- Gata2 (GATA binding protein 2)
- Gata3 (GATA binding protein 3)
- Gata4 (GATA binding protein 4)
- Gata5 (GATA binding protein 5)
- Gata6 (GATA binding protein 6)
- Hgf (hepatocyte growth factor)
- Insr (insulin receptor)
- Itgb3 (integrin beta 3)
- Jag1 (jagged 1)
- Jph4 (junctophilin 4)
- Lrrk2 (leucine-rich repeat kinase 2)
- Macf1 (microtubule-actin crosslinking factor 1)
- Mbd5 (methyl-CpG binding domain protein 5)
- Mmp9 (matrix metallopeptidase 9)
- Mpl (Mpl proto-oncogene, thrombopoietin receptor)
- Nkx3-1 (NK3 homeobox 1)
- Nptn (neuroplastin)
- Pdgfb (platelet derived growth factor subunit B)
- Pgf (placental growth factor)
- Sirt1 (sirtuin 1)
- Smad2 (SMAD family member 2)
- Tgfbr2 (transforming growth factor, beta receptor II)
- Zfp287 (zinc finger protein 287)
